Organism: Pseudomonas aeruginosa PAO1
Source: Gene Ontology annotations
Aspect: biological process
Evidence codes: IEA electronic annotation

Genes annotated directly (2):
- folX (D-erythro-7,8-dihydroneopterin triphosphate 2'-epimerase): involved in, IEA
- folB (dihydroneopterin aldolase): involved in, IEA

Further genes annotated to more specific terms (24):
- pabB (para-aminobenzoate synthase component I)
- folK (2-amino-4-hydroxy-6-hydroxymethyldihydropteridine pyrophosphokinase)
- glyA2 (serine hydroxymethyltransferase)
- folC (folylpolyglutamate synthetase)
- folE2 (GTP cyclohydrolase I)
- metH (B12-dependent methionine synthase)
- trpG (anthranilate synthase component II)
- folA (dihydrofolate reductase)
- purU2 (formyltetrahydrofolate deformylase)
- metF (5,10-methylenetetrahydrofolate reductase)
- folE1 (GTP cyclohydrolase I)
- PA5228 (5-formyltetrahydrofolate cyclo-ligase)
- PA0583 (hypothetical protein)
- soxD (sarcosine oxidase subunit delta)
- soxB (sarcosine oxidase subunit beta)
- glyA1 (serine hydroxymethyltransferase)
- thrH (phosphoserine phosphatase)
- pabC (4-amino-4-deoxychorismate lyase)
- glyA3 (serine hydroxymethyltransferase)
- folP (dihydropteroate synthase)
- folD (bifunctional 5,10-methylene-tetrahydrofolate dehydrogenase/ 5,10-methylene-tetrahydrofolate cyclohydrolase)
- PA5539 (GTP cyclohydrolase)
- purU1 (formyltetrahydrofolate deformylase)
- soxA (sarcosine oxidase subunit alpha)

GO term: folic acid-containing compound metabolic process
The chemical reactions and pathways involving a folic acid-containing compound, i.e. any of a group of heterocyclic compounds based on the pteroic acid skeleton conjugated with one or more L-glutamic acid or L-glutamate units.
Identifier: GO:0006760
Synonyms: folate and derivative metabolic process; folate and derivative metabolism; folate-containing compound metabolic process; folate-containing compound metabolism; folic acid and derivative metabolic process; folic acid and derivative metabolism
Parent terms: is a modified amino acid metabolic process; is a pteridine-containing compound metabolic process
Child terms with annotated genes: folic acid-containing compound biosynthetic process (19); dihydrofolate metabolic process (2); tetrahydrofolate metabolic process (23); folic acid metabolic process (3); tetrahydrofolylpolyglutamate metabolic process (1)
